# sensitive to hydrogen peroxide (part 3 of 3)

Organism: Schizosaccharomyces pombe
Source: PomBase single-locus phenotype annotations

A phenotype observed in the vegetative growth phase of the life cycle in which cells show increased sensitivity to hydrogen peroxide. Cells stop growing (and may die) at a concentration of hydrogen peroxide that allows wild type cells to grow.

Genes whose perturbation gives this phenotype, continued:
- zrt1: zrt1delta (deletion, cell growth assay) PMID:37787768

Identifier: FYPO:0000087
Synonyms: hypersensitive to hydrogen peroxide; sensitive to H2O2; sensitive to hydrogen peroxide during vegetative growth
Parent terms: is a sensitive to DNA damaging agents; is a sensitive to oxidative stress
